# PMC11119800__F1

Organism: Homo sapiens
Source: Harmonizome dataset PFOCR Pathway Figure Associations 2024
Set type: pathway
Association: protein-pathway associations extracted from figures in published literature
Measurement: association by literature curation

Involvement of OGT in hepatic cellular stress (Pathway Figure Optical Character Recognition, )

Genes (7):
OGT, RIPK3, MTOR, ULK1, ELF2, EIF2A, MLKL

Study: PMC11119800
Link: https://pfocr.wikipathways.org/figures/PMC11119800__F1.html
